Organism: Homo sapiens
Source: Alliance of Genome Resources disease annotations
Evidence codes: IAGP association of genotype and phenotype; IEA electronic annotation

Associated genes (1):
- ENAM (enamelin): implicated, IAGP PMID:11487571; IAGP | implicated via orthology, IEA based on Enam (Mmu)

Disease: amelogenesis imperfecta type 1B
An amelogenesis imperfecta that has material basis in heterozygous mutation in the enamelin gene (ENAM) on chromosome 4q13.
Identifier: DOID:0110052
Synonyms: AI1B; AIH2; amelogenesis imperfecta type IB; hereditary localized enamel hypoplasia; hypoplastic local amelogenesis imperfecta, autosomal dominant
Parent terms: is a autosomal dominant disease; is a amelogenesis imperfecta
